Organism: Homo sapiens
Source: miEAA, miRPathDB GO Biological process mature

microRNAs (7):
- hsa-miR-1-3p
- hsa-miR-6825-3p
- hsa-miR-196b-5p
- hsa-miR-206
- hsa-miR-3606-3p
- hsa-miR-29b-3p
- hsa-miR-513c-3p

microRNA set: heart process
